GO term: negative regulation of defense response to virus by host
Species: Homo sapiens
Database: Gene Ontology annotations
Description: Any host process that results in the inhibition of antiviral immune response mechanisms, thereby facilitating viral replication. The host is defined as the larger of the organisms involved in a symbiotic interaction.
Identifier: GO:0050689
Synonyms: down regulation of antiviral response by host; down-regulation of antiviral response by host; downregulation of antiviral response by host; negative regulation by host of antiviral response; negative regulation of antiviral response by host
Parent terms: is a negative regulation of defense response to virus; is a regulation of defense response to virus by host
Aspect: biological process
Evidence codes: IDA direct assay; IMP mutant phenotype

Genes annotated directly (4):
- MICB (MHC class I polypeptide-related sequence B): involved in, IDA in interaction with taxon 10359 PMID:11239445; IDA in interaction with taxon 10359 PMID:12782710
- MUL1 (mitochondrial E3 ubiquitin protein ligase 1): involved in, IMP PMID:23399697
- NT5C2 (5'-nucleotidase, cytosolic II): involved in, IDA PMID:36159777
- TARBP2 (TARBP2 subunit of RISC loading complex): involved in, IDA PMID:11641396
